# sister chromatid segregation

Organism: Homo sapiens
Source: miEAA, miRPathDB GO Biological process mature

microRNAs (19):
hsa-let-7b-5p, hsa-miR-100-5p, hsa-miR-101-3p, hsa-miR-149-5p, hsa-miR-155-5p, hsa-miR-16-5p, hsa-miR-186-5p, hsa-miR-192-5p, hsa-miR-193b-3p, hsa-miR-215-5p, hsa-miR-221-3p, hsa-miR-223-3p, hsa-miR-34a-5p, hsa-miR-5007-3p, hsa-miR-5683, hsa-miR-615-3p, hsa-miR-885-5p, hsa-miR-92a-3p, hsa-miR-944
